maturing glomerular tuft
Mus musculus, Alliance of Genome Resources curated wild-type expression

Identifier: EMAPA:27949
Parent terms: part of maturing renal corpuscle
Child terms with annotated genes: glomerular capillary system of maturing glomerular tuft (34); glomerular mesangium of maturing glomerular tuft (27); visceral epithelium of maturing renal corpuscle (104); glomerular basement membrane of maturing renal corpuscle (6)
Aspect: anatomical structure

Genes expressed here (267):
- Acat2: (TS23, RNA in situ) PMID:21267068
- Ace2: (TS22, immunohistochemistry) PMID:22289845
- Adamts5 (ADAM metallopeptidase with thrombospondin type 1 motif 5): (TS23, RNA in situ)
- Adcy1: (TS26, RNA in situ)
- Adm: (TS23, immunohistochemistry) PMID:9724050; (TS24, immunohistochemistry) PMID:9724050; 1 more
- Agtr1a: (TS24, RNA in situ) PMID:7731139; (TS24, immunohistochemistry) PMID:12657564
- Agtr1b: (TS24, immunohistochemistry) PMID:12657564
- Ano1: (TS23, RNA in situ)
- Apc: (TS23, RNA in situ) PMID:21267068
- App: (TS26, RNA in situ)
- Aqp1: (TS23, immunohistochemistry)
- Arhgap24: (TS26, RNA in situ)
- Arvcf: (TS23, immunohistochemistry) PMID:18600340; (TS25, immunohistochemistry) PMID:18600340; 1 more
- Atoh8: (TS24, RNA in situ) PMID:16937370
- Baz2a: (TS23, RNA in situ)
- Bcl6b: (TS23, RNA in situ)
- Bmp7: (TS23, knock-in reporter) PMID:17943079; (TS24, RNA in situ) PMID:11171333
- Ca4: (TS22, RNA in situ) PMID:17626619
- Calm2: (TS26, RNA in situ)
- Cap2: (TS23, RNA in situ)
- Cd248: (TS24, knock-in reporter) PMID:21402174
- Cd2ap: (TS26, RNA in situ); (TS23, immunohistochemistry) PMID:18177421
- Cd55b: (TS26, RNA in situ)
- Cdc14a: (TS26, RNA in situ)
- Cdc42: (TS23, RNA in situ) PMID:21267068
- Cdca7l (cell division cycle associated 7 like): (TS23, RNA in situ) PMID:21267068
- Cdh4: (TS27, RNA in situ); (TS23, RNA in situ)
- Cdkn1c (cyclin dependent kinase inhibitor 1C): (TS26, RNA in situ)
- Cep164: (TS27, knock-in reporter) PMID:31990917
- Chrnb2: (TS26, RNA in situ)
- Cideb (cell death-inducing DNA fragmentation factor, alpha subunit-like effector B): (TS23, RNA in situ)
- Cited2: (TS23, knock-in reporter) PMID:17615577
- Cmtm4: (TS23, RNA in situ) PMID:21267068
- Col18a1: (TS23, RNA in situ)
- Col4a1: (TS26, RNA in situ)
- Col4a3: (TS23, RNA in situ)
- Col4a5: (TS23, RNA in situ)
- Col5a2: (TS23, RNA in situ)
- Copb2: (TS23, RNA in situ) PMID:21267068
- Crebbp: (TS22, immunohistochemistry) PMID:10610021
- Crim1: (TS23, knock-in reporter) PMID:17106887
- Csnk1a1: (TS23, RNA in situ) PMID:21267068; (TS26, RNA in situ)
- Csnk1g2: (TS23, RNA in situ) PMID:21267068
- Csrp1: (TS23, RNA in situ)
- Ctnnb1 (catenin beta 1): (TS23, RNA in situ) PMID:21267068
- Ctnnbip1: (TS22, immunohistochemistry) PMID:17803964
- Cux1: (TS27, RNA in situ) PMID:8840273
- Cyp1b1: (TS23, RNA in situ)
- Dach1: (TS24, immunohistochemistry) PMID:11543628
- Des: (TS24, immunohistochemistry) PMID:10625553
- Dlk1 (delta like non-canonical Notch ligand 1): (TS24, immunohistochemistry) PMID:30888503
- Dlk2: (TS24, immunohistochemistry) PMID:30888503
- Dll1: (TS24, RNA in situ) PMID:11171333
- Dock1: (TS24, immunohistochemistry) PMID:24365888
- Dpep1: (TS23, RNA in situ)
- Dpf3: (TS23, RNA in situ)
- Dstyk: (TS23, immunohistochemistry) PMID:35216141
- Dusp6: (TS23, RNA in situ)
- Dvl1: (TS23, RNA in situ) PMID:21267068
- Dvl3: (TS23, RNA in situ) PMID:21267068
- Dyrk1a: (TS23, immunohistochemistry) PMID:9878567
- Eci2: (TS26, RNA in situ)
- Edaradd: (TS23, RNA in situ)
- Efnb1: (TS26, RNA in situ)
- Efnb2: (TS26, knock-in reporter) PMID:11729236; (TS24, knock-in reporter) PMID:11729236; 1 more
- Egr1: (TS23, RNA in situ)
- Eif3m: (TS23, RNA in situ) PMID:10568747
- Emilin1: (TS23, RNA in situ)
- Ep300: (TS22, immunohistochemistry) PMID:10610021
- Epas1: (TS23, RNA in situ) PMID:9178256
- Ephb3: (TS24, RNA in situ) PMID:7478528
- Eps15l1: (TS22, immunohistochemistry) PMID:10906484
- Eral1: (TS23, RNA in situ)
- Esrra: (TS23, RNA in situ)
- Extl3: (TS26, RNA in situ)
- Eya4: (TS23, RNA in situ)
- Fam199x: (TS23, RNA in situ) PMID:21267068
- Farp1: (TS22, RNA in situ) PMID:29791858
- Fgf12: (TS22, RNA in situ) PMID:9232594
- Fgf8: (TS22, RNA in situ) PMID:7583127
- Fgfbp1 (fibroblast growth factor binding protein 1): (TS24, immunohistochemistry) PMID:11819092
- Fgfr1: (TS23, immunohistochemistry) PMID:35216141
- Fgfr2: (TS23, immunohistochemistry) PMID:35216141
- Fhl2: (TS23, RNA in situ)
- Fiz1: (TS23, RNA in situ) PMID:21267068
- Fn1: (TS24, immunohistochemistry) PMID:8937746
- Foxd1: (TS27, RNA in situ); (TS23, RNA in situ)
- Foxj2: (TS22, RNA in situ) PMID:11025217
- Fyn: (TS26, RNA in situ)
- Fzd10: (TS23, RNA in situ) PMID:21267068
- Fzd3: (TS23, RNA in situ) PMID:21267068
- Fzd4: (TS23, RNA in situ) PMID:21267068
- Gas1: (TS26, RNA in situ)
- Gata3: (TS22, RNA in situ) PMID:7956841
- Ggt1: (TS23, RNA in situ) PMID:21267068
- Gja3: (TS26, RNA in situ)
- Gli2: (TS23, RNA in situ) PMID:12385751
- Gli3: (TS23, RNA in situ) PMID:12385751
- Gpc1: (TS24, RNA in situ) PMID:9438425
- Gpc4: (TS24, RNA in situ) PMID:7657705
- Gpd1: (TS23, RNA in situ)
- Gpsm3: (TS23, RNA in situ)
- Gpx2: (TS24, RNA in situ) PMID:21323725
- Gpx3: (TS24, RNA in situ) PMID:21948268
- Greb1: (TS23, RNA in situ) PMID:21267068
- Gsn: (TS26, RNA in situ)
- H2-T11-ps: (TS25, RNA in situ); (TS23, RNA in situ)
- Hapln1: (TS23, RNA in situ)
- Hey1: (TS23, RNA in situ) PMID:10588864; (TS22, RNA in situ) PMID:12971992
- Heyl: (TS22, RNA in situ) PMID:12971992; (TS23, RNA in situ); 1 more
- Hmga1: (TS23, RNA in situ) PMID:21267068
- Hmga1b: (TS23, RNA in situ) PMID:21267068
- Hmgn2: (TS25, RNA in situ) PMID:9727833
- Hnf1b: (TS23, RNA in situ) PMID:21267068
- Hnf4a: (TS22, immunohistochemistry) PMID:18803630
- Hopx: (TS23, RNA in situ)
- Hoxa10: (TS23, RNA in situ) PMID:21267068
- Hoxd1: (TS22, RNA in situ) PMID:11731253
- Id3: (TS23, RNA in situ)
- Il17rd: (TS23, RNA in situ) PMID:21267068
- Inpp4a: (TS26, RNA in situ); (TS23, RNA in situ) PMID:21267068
- Itga3: (TS26, RNA in situ); (TS22, immunohistochemistry) PMID:8951069
- Itga8: (TS23, immunohistochemistry) PMID:40101650
- Jag1: (TS22, RNA in situ) PMID:9108364; (TS22, RNA in situ) PMID:12971992; 2 more
- Kank1 (KN motif and ankyrin repeat domains 1): (TS26, RNA in situ)
- Kat5: (TS23, RNA in situ) PMID:17517537
- Kat8: (TS23, RNA in situ) PMID:17517537
- Kcnj16: (TS23, RNA in situ) PMID:21267068
- Kdr: (TS24, knock-in reporter) PMID:11729236
- Kitl: (TS23, RNA in situ) PMID:21267068
- Kmt2e: (TS23, RNA in situ)
- Kremen1: (TS23, RNA in situ) PMID:21267068; (TS26, RNA in situ)
- Krt7: (TS26, RNA in situ)
- Lama1: (TS24, immunohistochemistry) PMID:10625553; (TS23, RNA in situ) PMID:21267068
- Lama4: (TS24, immunohistochemistry) PMID:10625553
- Lama5: (TS24, immunohistochemistry) PMID:10625553; (TS26, RNA in situ)
- Lamc1: (TS26, RNA in situ); (TS22, RNA in situ) PMID:7882992
- Lamc2: (TS22, RNA in situ) PMID:7882992
- Lgals1: (TS23, RNA in situ)
- Lix1l: (TS23, RNA in situ)
- Lmx1b: (TS23, RNA in situ) PMID:9590288
- Lrp4: (TS23, RNA in situ) PMID:21267068
- Lrrn2: (TS26, RNA in situ)
- Lsr: (TS23, RNA in situ) PMID:21267068
- Ltbp1: (TS23, RNA in situ)
- Magi2 (membrane associated guanylate kinase, WW and PDZ domain containing 2): (TS23, RNA in situ)
- Map3k7: (TS23, immunohistochemistry) PMID:12711537
- Mapk1: (TS23, immunohistochemistry) PMID:35216141
- Mapk3: (TS23, immunohistochemistry) PMID:35216141
- Mapt: (TS26, RNA in situ)
- Mdm2: (TS22, immunohistochemistry) PMID:21420949
- Mid2: (TS22, RNA in situ) PMID:10400986
- Mtcl1: (TS26, RNA in situ)
- Mtor: (TS23, immunohistochemistry) PMID:35216141
- Musk: (TS22, RNA in situ) PMID:7624144
- Myct1: (TS23, RNA in situ)
- Myl9: (TS23, RNA in situ)
- Nebl: (TS23, RNA in situ)
- Ngfr: (TS23, RNA in situ) PMID:8306895
- Nid1: (TS24, immunohistochemistry) PMID:10625553
- Nid2 (nidogen 2): (TS23, RNA in situ)
- Notch1: (TS22, RNA in situ) PMID:12971992
- Notch2 (notch 2): (TS22, RNA in situ) PMID:12971992; (TS24, RNA in situ) PMID:11171333
- Notch3: (TS22, RNA in situ) PMID:12971992
- Nphs1: (TS26, RNA in situ); (TS24, immunohistochemistry) PMID:40247090; 3 more
- Nphs2: (TS26, RNA in situ)
- Npnt: (TS23, RNA in situ)
- Npr3: (TS23, RNA in situ)
- Npy: (TS27, RNA in situ)
- Nr1h4: (TS23, RNA in situ)
- Nr2c1: (TS24, RNA in situ) PMID:8626614
- Nr3c1: (TS22, immunohistochemistry) PMID:40247090; (TS24, immunohistochemistry) PMID:40247090
- Nsdhl: (TS22, immunohistochemistry) PMID:19631568
- Optn: (TS26, RNA in situ)
- P3h2 (prolyl 3-hydroxylase 2): (TS26, RNA in situ)
- Pald1: (TS22, knock-in reporter) PMID:22354871; (TS22, immunohistochemistry) PMID:22354871
- Pbx1: (TS24, immunohistochemistry) PMID:11118899; (TS22, immunohistochemistry) PMID:12591246
- Pcdh15: (TS22, RNA in situ) PMID:11429292
- Pcsk6: (TS23, RNA in situ) PMID:21267068
- Pdgfrb: (TS24, RNA in situ) PMID:11171333
- Pdpn: (TS24, immunohistochemistry) PMID:31808745
- Pecam1: (TS23, immunohistochemistry) PMID:31808745; (TS25, immunohistochemistry) PMID:23559562; 1 more
- Pgf: (TS23, RNA in situ)
- Plxnb1: (TS23, RNA in situ) PMID:18799546; (TS22, RNA in situ) PMID:15661641
- Plxnb2 (plexin B2): (TS24, RNA in situ) PMID:15661641
- Plxnd1: (TS24, RNA in situ) PMID:12412018; (TS22, RNA in situ) PMID:12412018
- Podxl: (TS26, RNA in situ)
- Prkcz: (TS22, RNA in situ) PMID:16931174
- Psmb3: (TS23, RNA in situ) PMID:21267068
- Pten: (TS23, RNA in situ) PMID:10381580
- Ptma: (TS26, RNA in situ) PMID:8866647
- Ptn: (TS23, RNA in situ)
- Ptpn23: (TS24, knock-in reporter) PMID:19378249
- Ptpro: (TS23, RNA in situ)
- Ptpru: (TS24, RNA in situ) PMID:9510027; (TS22, RNA in situ) PMID:9510027
- Pygo2: (TS23, RNA in situ) PMID:21267068
- Rapgef5: (TS23, RNA in situ) PMID:31163262; (TS22, RNA in situ) PMID:31163262
- Rbp1 (retinol binding protein 1, cellular): (TS22, RNA in situ) PMID:1966045
- Rcsd1: (TS23, RNA in situ) PMID:21267068
- Reln: (TS23, RNA in situ)
- Rgs5: (TS23, RNA in situ)
- Rhpn1: (TS23, RNA in situ)
- Rian: (TS23, RNA in situ) PMID:21855964; (TS23, RNA in situ) PMID:21305344
- Rora: (TS26, RNA in situ)
- Sall1: (TS23, RNA in situ) PMID:21267068
- Sall3: (TS23, RNA in situ) PMID:21267068
- Sct: (TS22, RNA in situ) PMID:15661652; (TS24, RNA in situ) PMID:15661652; 2 more
- Scube3: (TS23, RNA in situ) PMID:17258941
- Sema5a: (TS23, RNA in situ)
- Serpina1e: (TS23, RNA in situ) PMID:21267068
- Sfrp2: (TS23, RNA in situ) PMID:9739103
- Sgip1: (TS23, RNA in situ)
- Sim1 (single-minded family bHLH transcription factor 1): (TS23, RNA in situ) PMID:16545622; (TS24, RNA in situ) PMID:8812055
- Slc12a2: (TS26, RNA in situ)
- Slc16a1: (TS23, RNA in situ) PMID:21267068
- Slc20a1: (TS23, RNA in situ) PMID:21267068
- Slc32a1: (TS23, RNA in situ)
- Slc39a8: (TS23, RNA in situ) PMID:21267068
- Slco2a1: (TS23, RNA in situ)
- Smarcad1: (TS23, RNA in situ) PMID:1489724; (TS23, knock-in reporter) PMID:1489724
- Smoc2: (TS22, immunohistochemistry) PMID:18582461
- Sncaip: (TS23, RNA in situ)
- Sod1: (TS22, RNA in situ) PMID:17786570
- Sox18 (SRY (sex determining region Y)-box 18): (TS23, RNA in situ)
- Sox7: (TS23, RNA in situ)
- Sox8: (TS23, RNA in situ) PMID:21267068
- Sparc: (TS23, RNA in situ)
- Spdl1: (TS23, RNA in situ) PMID:21267068
- Spi1: (TS23, RNA in situ)
- Spry2: (TS22, RNA in situ) PMID:11731251
- Spry4: (TS22, RNA in situ) PMID:11731251
- Srgap1: (TS22, RNA in situ) PMID:26026792
- Stac2: (TS26, RNA in situ)
- Stc1: (TS24, immunohistochemistry) PMID:11146507
- Stc2 (stanniocalcin 2): (TS23, RNA in situ)
- Stk11: (TS23, RNA in situ) PMID:10381580
- Susd2 (sushi domain containing 2): (TS23, RNA in situ)
- Synpo: (TS23, immunohistochemistry) PMID:18600340; (TS23, RNA in situ)
- Tcf21 (transcription factor 21): (TS23, RNA in situ); (TS24, RNA in situ) PMID:9507058
- Tdrd5: (TS23, RNA in situ)
- Tgfb1: (TS22, immunohistochemistry) PMID:9724050; (TS24, immunohistochemistry) PMID:9724050; 1 more
- Tgfb1i1: (TS23, RNA in situ)
- Tgfb2: (TS23, RNA in situ)
- Tgfbr1: (TS23, immunohistochemistry) PMID:9879710; (TS24, immunohistochemistry) PMID:9879710; 1 more
- Tgfbr2 (transforming growth factor, beta receptor II): (TS24, immunohistochemistry) PMID:9879710; (TS23, immunohistochemistry) PMID:9879710; 1 more
- Tie1: (TS23, knock-in reporter) PMID:14517396
- Timcc: (TS23, RNA in situ) PMID:21267068
- Tjp1: (TS26, RNA in situ)
- Tle4: (TS23, RNA in situ) PMID:21267068; (TS26, RNA in situ)
- Tmem35a: (TS23, RNA in situ) PMID:21267068
- Tmem72: (TS23, RNA in situ)
- Tpbg: (TS22, immunohistochemistry) PMID:15977177; (TS24, immunohistochemistry) PMID:15977177; 1 more
- Tpm2: (TS23, RNA in situ)
- Traf7 (TNF receptor-associated factor 7): (TS23, immunohistochemistry) PMID:40650197
- Trib2: (TS26, RNA in situ)
- Trp53bp2: (TS26, RNA in situ)
- Tsc22d1 (TSC22 domain family, member 1): (TS26, RNA in situ)
- Ube2k: (TS23, immunohistochemistry) PMID:35216141
- Vangl2: (TS23, immunohistochemistry) PMID:40101650
- Vdr: (TS25, immunohistochemistry) PMID:7573491; (TS23, immunohistochemistry) PMID:7573491; 1 more
- Vegfa: (TS24, RNA in situ) PMID:11171333; (TS24, immunohistochemistry) PMID:41015105; 3 more
- Vim: (TS26, RNA in situ)
- Wnt5b: (TS23, RNA in situ) PMID:21267068
- Wt1: (TS27, RNA in situ); (TS23, immunohistochemistry); 10 more
- Zbtb7c: (TS23, RNA in situ) PMID:21267068
- Zeb1: (TS23, RNA in situ)
- Zfp354c: (TS24, immunohistochemistry) PMID:12070276

Further genes annotated to more specific terms (33):
- Abr (active BCR-related gene)
- Actc1 (actin, alpha, cardiac muscle 1)
- Arl5a (ADP-ribosylation factor-like 5A)
- Clic4 (chloride intracellular channel 4)
- Clic5 (chloride intracellular channel 5)
- Col15a1 (collagen, type XV, alpha 1)
- Cpt1c (carnitine palmitoyltransferase 1c)
- Crip2 (cysteine rich protein 2)
- Cspg4 (chondroitin sulfate proteoglycan 4)
- Cxcl12 (C-X-C motif chemokine ligand 12)
- Dcdc2a (doublecortin domain containing 2a)
- Depp1 (DEPP1 autophagy regulator)
- Dkk2 (dickkopf WNT signaling pathway inhibitor 2)
- Fhod1 (formin homology 2 domain containing 1)
- Fkbp10 (FK506 binding protein 10)
- Gsx1 (GS homeobox 1)
- Id1 (inhibitor of DNA binding 1, HLH protein)
- Id2 (inhibitor of DNA binding 2)
- Igfbp5 (insulin-like growth factor binding protein 5)
- Itgb1 (integrin beta 1 (fibronectin receptor beta))
- Lmcd1 (LIM and cysteine-rich domains 1)
- Lyve1 (lymphatic vessel endothelial hyaluronan receptor 1)
- Mafb (MAF bZIP transcription factor B)
- Mpp3 (membrane protein, palmitoylated 3 (MAGUK p55 subfamily member 3))
- Nek1 (NIMA (never in mitosis gene a)-related expressed kinase 1)
- Nes (nestin)
- Plat (plasminogen activator, tissue)
- Plekha5 (pleckstrin homology domain containing A5)
- Retreg1 (reticulophagy regulator 1)
- Slc31a2 (solute carrier family 31, member 2)
- Tmod3 (tropomodulin 3)
- Usp40 (ubiquitin specific peptidase 40)
- Zbtb7a (zinc finger and BTB domain containing 7a)
